Signature: Breast_Barry10_50genes
Species: Homo sapiens
Database: GeneSigDB
Description: Docetaxel Chemosensitivity Signature Gene List
Tissue: Breast
Study organism: Human
Platform: affy_U133Plus2
Source paper: PMID 20368555, TS-41

Genes (48):
- TBCA (tubulin folding cofactor A)
- PCGF1 (polycomb group ring finger 1)
- TSR3 (TSR3 ribosome maturation factor)
- GNB2 (G protein subunit beta 2)
- KRT8 (keratin 8)
- SETD2 (SET domain containing 2, histone lysine methyltransferase)
- DOHH (deoxyhypusine hydroxylase)
- RNF44 (ring finger protein 44)
- ZKSCAN1 (zinc finger with KRAB and SCAN domains 1)
- TK1 (thymidine kinase 1)
- ATP6AP1 (ATPase H+ transporting accessory protein 1)
- TCAP (titin-cap)
- CCS (copper chaperone for superoxide dismutase)
- MYL6 (myosin light chain 6)
- INPP5A (inositol polyphosphate-5-phosphatase A)
- AC084031.1
- BRD2 (bromodomain containing 2)
- PPP2R1A (protein phosphatase 2 scaffold subunit Aalpha)
- BIN1 (bridging integrator 1)
- BCKDK (branched chain keto acid dehydrogenase kinase)
- PIKFYVE (phosphoinositide kinase, FYVE-type zinc finger containing)
- NBR1 (NBR1 autophagy cargo receptor)
- RABGGTB (Rab geranylgeranyltransferase subunit beta)
- TLE1 (TLE family member 1, transcriptional corepressor)
- YBX1 (Y-box binding protein 1)
- EIF4A2 (eukaryotic translation initiation factor 4A2)
- TEX261 (testis expressed 261)
- CAPZA2 (capping actin protein of muscle Z-line subunit alpha 2)
- ASPHD1 (aspartate beta-hydroxylase domain containing 1)
- PDXK (pyridoxal kinase)
- SMG7 (SMG7 nonsense mediated mRNA decay factor)
- TIAL1 (TIA1 cytotoxic granule associated RNA binding protein like 1)
- APOA4 (apolipoprotein A4)
- PSMB6 (proteasome 20S subunit beta 6)
- P2RY6 (pyrimidinergic receptor P2Y6)
- SLC25A36 (solute carrier family 25 member 36)
- ZNF862 (zinc finger protein 862)
- DDX5 (DEAD-box helicase 5)
- ENSA (endosulfine alpha)
- AC068533.7
- BRD8 (bromodomain containing 8)
- CTA-384D8.32
- MLX (MAX dimerization protein MLX)
- PAN2 (poly(A) specific ribonuclease subunit PAN2)
- ATR (ATR checkpoint kinase)
- KRT10 (keratin 10)
- GTPBP6 (GTP binding protein 6)
- B4GALT6 (beta-1,4-galactosyltransferase 6)
